Organism: Mus musculus (genes given as human orthologs)
Source: Harmonizome dataset MPO Gene-Phenotype Associations
Set type: phenotype
Association: gene-phenotype associations from phenotyping studies of knockout mice
Measurement: association by various assays depending on phenotype

Genes (88):
- ANXA1 (annexin A1)
- ARNT2 (aryl hydrocarbon receptor nuclear translocator 2)
- ATCAY (ATCAY kinesin light chain interacting caytaxin)
- ATG5 (autophagy related 5)
- B4GALT1 (beta-1,4-galactosyltransferase 1)
- BMP4 (bone morphogenetic protein 4)
- CACNA2D2 (calcium voltage-gated channel auxiliary subunit alpha2delta 2)
- CACNB4 (calcium voltage-gated channel auxiliary subunit beta 4)
- CDK4 (cyclin dependent kinase 4)
- CDKN1B (cyclin dependent kinase inhibitor 1B)
- CDKN2C (cyclin dependent kinase inhibitor 2C)
- CGA (glycoprotein hormones, alpha polypeptide)
- CHD7 (chromodomain helicase DNA binding protein 7)
- CSHL1 (chorionic somatomammotropin hormone like 1)
- CYCS (cytochrome c, somatic)
- CYP11B2 (cytochrome P450 family 11 subfamily B member 2)
- DDR2 (discoidin domain receptor tyrosine kinase 2)
- DISP1 (dispatched RND transporter family member 1)
- DMD (dystrophin)
- DRD2 (dopamine receptor D2)
- DUOX2 (dual oxidase 2)
- EGR1 (early growth response 1)
- ESR1 (estrogen receptor 1)
- FGF10 (fibroblast growth factor 10)
- FGF8 (fibroblast growth factor 8)
- FGFR2 (fibroblast growth factor receptor 2)
- FOXC1 (forkhead box C1)
- FSHR (follicle stimulating hormone receptor)
- FUZ (fuzzy planar cell polarity protein)
- GAL (galanin and GMAP prepropeptide)
- GHR (growth hormone receptor)
- GHRH (growth hormone releasing hormone)
- GHRHR (growth hormone releasing hormone receptor)
- GSX1 (GS homeobox 1)
- HES1 (hes family bHLH transcription factor 1)
- HESX1 (HESX homeobox 1)
- HHEX (hematopoietically expressed homeobox)
- HMX2 (H6 family homeobox 2)
- HMX3 (H6 family homeobox 3)
- INSM1 (INSM transcriptional repressor 1)
- IRS2 (insulin receptor substrate 2)
- ISL1 (ISL LIM homeobox 1)
- KL (klotho)
- LATS1 (large tumor suppressor kinase 1)
- LHX3 (LIM homeobox 3)
- LHX4 (LIM homeobox 4)
- MARK2 (microtubule affinity regulating kinase 2)
- MBD5 (methyl-CpG binding domain protein 5)
- MEN1 (menin 1)
- NBEA (neurobeachin)
- NDST1 (N-deacetylase and N-sulfotransferase 1)
- NKX2-1 (NK2 homeobox 1)
- NOG (noggin)
- NPC1 (NPC intracellular cholesterol transporter 1)
- NR5A1 (nuclear receptor subfamily 5 group A member 1)
- OTP (orthopedia homeobox)
- OTX2 (orthodenticle homeobox 2)
- PAX8 (paired box 8)
- PGAP1 (post-GPI attachment to proteins inositol deacylase 1)
- PITX1 (paired like homeodomain 1)
- PITX2 (paired like homeodomain 2)
- POU1F1 (POU class 1 homeobox 1)
- POU3F2 (POU class 3 homeobox 2)
- PRL (prolactin)
- PROP1 (PROP paired-like homeobox 1)
- PTPRS (protein tyrosine phosphatase receptor type S)
- RPGRIP1L (RPGRIP1 like)
- SCG5 (secretogranin V)
- SERP1 (stress associated endoplasmic reticulum protein 1)
- SIM1 (SIM bHLH transcription factor 1)
- SIX1 (SIX homeobox 1)
- SIX6 (SIX homeobox 6)
- SLC6A3 (solute carrier family 6 member 3)
- SMPD3 (sphingomyelin phosphodiesterase 3)
- SOX2 (SRY-box transcription factor 2)
- SOX3 (SRY-box transcription factor 3)
- SYTL4 (synaptotagmin like 4)
- TBX19 (T-box transcription factor 19)
- TCF7L2 (transcription factor 7 like 2)
- TCOF1 (treacle ribosome biogenesis factor 1)
- THRB (thyroid hormone receptor beta)
- TLE5 (TLE family member 5, transcriptional modulator)
- TPST2 (tyrosylprotein sulfotransferase 2)
- TPX2 (TPX2 microtubule nucleation factor)
- TRH (thyrotropin releasing hormone)
- TSHR (thyroid stimulating hormone receptor)
- WNT4 (Wnt family member 4)
- WWOX (WW domain containing oxidoreductase)

Gene list: abnormal pituitary gland morphology
any structural anomaly of the compound gland suspended from the base of the hypothalamus, which secretes somatotropins, prolactin, TSH (thyroid-stimulating hormone), gonadotropins, adrenal corticotropin from the anterior lobe; melanocyte stimulating hormone from the intermediate lobe and hormones involved in blood pressure regulation from the posterior lobe (Mammalian Phenotype Ontology, MP_0000633)
Link: http://www.informatics.jax.org/searches/Phat.cgi?id=MP:0000633
